Organism: Homo sapiens
Source: Harmonizome dataset CCLE Cell Line Gene Expression Profiles
Set type: cell line
Association: gene-cell line associations by differential expression of gene across cell lines
Measurement: gene expression by microarray

High expression (66):
- GABRA2 (gamma-aminobutyric acid type A receptor subunit alpha2)
- PTGFR (prostaglandin F receptor)
- SLC14A1 (solute carrier family 14 member 1 (Kidd blood group))
- CROT (carnitine O-octanoyltransferase)
- TSLP (thymic stromal lymphopoietin)
- ELSPBP1 (epididymal sperm binding protein 1)
- IFNA16 (interferon alpha 16)
- DRD1 (dopamine receptor D1)
- TRPA1 (transient receptor potential cation channel subfamily A member 1)
- CSMD2 (CUB and Sushi multiple domains 2)
- LRRC17 (leucine rich repeat containing 17)
- CCDC102B (coiled-coil domain containing 102B)
- SLC16A2 (solute carrier family 16 member 2)
- CHPF2 (chondroitin polymerizing factor 2)
- SPATA9 (spermatogenesis associated 9)
- HCN2 (hyperpolarization activated cyclic nucleotide gated potassium and sodium channel 2)
- FOXF1 (forkhead box F1)
- ADAMTS19 (ADAM metallopeptidase with thrombospondin type 1 motif 19)
- SPOCD1 (SPOC domain containing 1)
- ZNF295-AS1 (ZNF295 antisense RNA 1)
- LRRC72 (leucine rich repeat containing 72)
- NPAS3 (neuronal PAS domain protein 3)
- SAMD11 (sterile alpha motif domain containing 11)
- CD82 (CD82 molecule)
- SEMA3C (semaphorin 3C)
- PDE5A (phosphodiesterase 5A)
- CCN4 (cellular communication network factor 4)
- MMP3 (matrix metallopeptidase 3)
- PCDHB7 (protocadherin beta 7)
- TNS3 (tensin 3)
- CARD16 (caspase recruitment domain family member 16)
- FKBP14 (FKBP prolyl isomerase 14)
- PTN (pleiotrophin)
- C1orf94 (chromosome 1 open reading frame 94)
- CH25H (cholesterol 25-hydroxylase)
- NPTX1 (neuronal pentraxin 1)
- USP46 (ubiquitin specific peptidase 46)
- LINC01551 (long independently transcribed non-coding RNA 1551)
- IFITM10 (interferon induced transmembrane protein 10)
- DIRC3 (disrupted in renal carcinoma 3)
- LOC541472
- C7orf25 (chromosome 7 open reading frame 25)
- SALL1 (spalt like transcription factor 1)
- PITX2 (paired like homeodomain 2)
- ANKRD35 (ankyrin repeat domain 35)
- COLEC12 (collectin subfamily member 12)
- LHX8 (LIM homeobox 8)
- HTR1F (5-hydroxytryptamine receptor 1F)
- GNA12 (G protein subunit alpha 12)
- NDP (norrin cystine knot growth factor NDP)
- VEGFC (vascular endothelial growth factor C)
- HOXA-AS2 (HOXA cluster antisense RNA 2)
- SLC22A4 (solute carrier family 22 member 4)
- GABRB1 (gamma-aminobutyric acid type A receptor subunit beta1)
- TMEM167B (transmembrane protein 167B)
- CLCA3P (chloride channel accessory 3, pseudogene)
- COPB2 (coat protein complex I subunit beta 2)
- ANGPTL1 (angiopoietin like 1)
- CC2D1B (coiled-coil and C2 domain containing 1B)
- DMRTA2 (DMRT like family A2)
- SMPD1 (sphingomyelin phosphodiesterase 1)
- FAM20C (FAM20C golgi associated secretory pathway kinase)
- SYNJ2 (synaptojanin 2)
- B3GNT9 (UDP-GlcNAc:betaGal beta-1,3-N-acetylglucosaminyltransferase 9)
- TMEFF2 (transmembrane protein with EGF like and two follistatin like domains 2)
- PLPP7 (phospholipid phosphatase 7 (inactive))

Low expression (212):
ATP5MC3, ART4, CETN1, LINC02912, ACTL6B, OR6B1, KRTAP19-3, TNFRSF13C, MASP2, LINC00473, SEC14L3, HNRNPF, FLJ41757, KCNK13, RPS24, LCT, KIF25-AS1, FGR, ADAMTS20, FLG, DTHD1, CIMIP2B, KCNB2, CLCNKB, TRAV13-1,
RXFP3, METTL5, CDH8, CD300LG, LOC100128993, BSN, PAPOLB, SLC13A3, LUZP4, PCDHA2, CAGE1, PDCD4, ASGR2, C20orf204, FASTKD1, TRAV12-1, PM20D1, C10orf95, ZNF749, CCR4, NR1I2, HCAR1, TYROBP, ANKRD31, LINC00540,
SIRPB2, SPEF2, ICOS, PCDH15, IQSEC1, OR51B4, PRR23E, SPEM1, BANF2, PEG3, C8A, RPL13A, LINC00307, MED6, DNAJB8, KCNK4, GRB7, SCN4A, SCN7A, LOC100505658, CWF19L1, OR11A1, TTLL2, FRMD1, MBL2,
BMS1, MORN5, TMPRSS3, ADCYAP1, VRK2, RPS19, TDRG1, GLUD2, SLC23A3, KRTAP4-3, L1TD1, APCS, LOC283856, PPP2R2C, TRPM4, SPTB, TERT, TTC9B, KLHL9, CYP19A1, EXOSC5, GDPD3, KCNJ4, APOL5, SLC50A1,
RTBDN, LINC03122, CARMIL3, OVGP1, SKAP1, COX5B, CLCA4, C3P1, SHD, GPR34, CCL1, KLK4, DNAAF11, LOC100505878, ADARB2, IL33R, ZFHX2, GRAP2, FGF6, SPATA46, ENOSF1, LINC00208, KRTAP2-2, SRCIN1, VTN,
GRM3, BAAT, KAZALD1, CCDC142, POLL, PIWIL2, SLC10A1, TSHB, HYDIN, SPMIP3, ZNF354C, TIMM23, KCNC4, SLC17A7, WDR48, LRRC8B, NUP210, PTPN3, GDI2, SEC14L5, STKLD1, LOC339685, TET3, SEMA6A, RPL3,
OR51I2, PLG, CACNG5, PVT1, FCER2, NAPSA, ANKRD27, YOD1, SNAI1, LOC100505870, DAB2IP, TNFSF8, RPL11, STUM, ENTREP1, CNTNAP2, NPY2R, SIGIRR, NPC1L1, NEMP2, RIMS4, TUBB4A, ITSN2, TNNT2, TYMP,
SFR1, PRSS33, INA, LOC100506175, ATP6V0D2, CNGA1, LCN1, SFXN4, INSR, MYBPH, ADD2, RBM39, PHACTR3, TNFRSF8, CCM2L, FNDC11, SEMA6B, SPINK4, ERCC6L2, FCGR3B, RHOXF1, ZFAS1, LCE1B, LARP4B, ZNF740,
CST9, FAM241A, PNPLA5, H2BC1, LOC100130357, SLC2A4, CCL23, PCA3, LOC400794, CPA1, UNC5A, KRT37

Gene set: HS683
Human brain glioma cell line. Hs 683 was isolated from explant cultures of a glioma taken from the left temporal lobe of a 76 year old male Caucasian. (BRENDA Tissue and Enzyme Source Ontology, BTO_0002139)
